# lipoprotein catabolic process

Organism: Rattus norvegicus
Source: Gene Ontology annotations
Aspect: biological process
Evidence codes: IBA biological aspect of ancestor; ISO sequence orthology

The chemical reactions and pathways resulting in the breakdown of any conjugated, water-soluble protein in which the covalently attached nonprotein group consists of a lipid or lipids.

Genes annotated directly (2):
- Apoc2 (apolipoprotein C2): involved in, IBA
- Ctsd (cathepsin D): involved in, ISO

Genes annotated directly: acts upstream of or within, ISO (5):
- Apob (apolipoprotein B)
- Apoe (apolipoprotein E)
- Atm (ATM serine/threonine kinase)
- Ldlr (low density lipoprotein receptor)
- Lipa (lipase A, lysosomal acid type)

Further genes annotated to more specific terms (3):
- Ppt1 (palmitoyl-protein thioesterase 1)
- Lypla1 (lysophospholipase 1)
- Abhd10 (abhydrolase domain containing 10, depalmitoylase)

Identifier: GO:0042159
Synonyms: lipoprotein breakdown; lipoprotein catabolism; lipoprotein degradation
Parent terms: is a protein catabolic process; is a lipoprotein metabolic process
Child terms with annotated genes: protein depalmitoylation (3)
